Organism: Danio rerio
Source: Gene Ontology annotations
Aspect: biological process
Evidence codes: IMP mutant phenotype

Genes annotated directly (6):
- aggf1 (angiogenic factor with G-patch and FHA domains 1): acts upstream of or within, IMP PMID:23197652; IMP PMID:25564648
- mios (missing oocyte, meiosis regulator, homolog (Drosophila)): acts upstream of or within, IMP PMID:36843032
- nr2f1b (nuclear receptor subfamily 2, group F, member 1b): acts upstream of or within, IMP PMID:26572615
- nr2f2 (nuclear receptor subfamily 2, group F, member 2): acts upstream of or within, IMP PMID:25564648
- tspan18a (tetraspanin 18a): acts upstream of or within, IMP PMID:32694189
- vegfaa (vascular endothelial growth factor Aa): acts upstream of or within, IMP PMID:29037991

Further genes annotated to more specific terms (4):
- ccbe1 (collagen and calcium binding EGF domains 1)
- ccm2 (CCM2 scaffold protein)
- ephb4a (eph receptor B4a)
- isl2a (ISL LIM homeobox 2a)

GO term: venous blood vessel development
The progression of the venous blood vessel over time from its initial formation to the mature structure. Venous blood vessels carry blood back to the heart after the capillary bed.
Identifier: GO:0060841
Parent terms: is a blood vessel development
Child terms with annotated genes: venous blood vessel morphogenesis (4)
